Organism: Homo sapiens
Source: Harmonizome dataset GO Biological Process Annotations 2025
Set type: biological process
Association: gene-biological process associations from curated gene annotations
Measurement: association by literature curation

Genes (120):
APOA1, ARAF, ARHGEF6, BRAF, C6orf89, CAMKK2, CCL3, CCM2, CCR5, CDK1, CRKL, CTSH, DAXX, DUSP5, DUSP6, DUSP7, DUSP9, EGF, FGF10, FGF12, FGF13, FGF14, FGFR1, FGFR3, GPS1,
GPS2, HRAS, HSF1, HTR2B, IKBKB, IL31RA, ITGAV, KARS1, LGALS9, LRRK2, MAP2K1, MAP2K2, MAP2K3, MAP2K4, MAP2K5, MAP2K6, MAP2K7, MAP3K10, MAP3K11, MAP3K12, MAP3K13, MAP3K14, MAP3K15, MAP3K19, MAP3K20,
MAP3K3, MAP3K4, MAP3K5, MAP3K6, MAP3K7, MAP3K8, MAP4K1, MAP4K2, MAP4K3, MAP4K4, MAPK1, MAPK10, MAPK11, MAPK12, MAPK13, MAPK14, MAPK3, MAPK7, MAPK8, MAPK8IP1, MAPK8IP2, MAPK9, MAPKAPK2, MEF2A, MEF2C,
MEN1, MINK1, MOCOS, MYC, NF1, NRAS, NRTN, PABPN1, PBK, PKN1, PLVAP, POU4F2, PPP1CB, PPP1CC, PPP5C, PRG2, PTGER4, PTPN3, PTPN6, PTPN7, RAPGEF2, RASGRP3, RBX1, RCE1, RIPK2,
RIT2, RNASE3, SBK2, SCG2, SH2D3A, SH2D3C, SHANK3, SOX9, STUB1, TAOK2, TAOK3, TNFRSF19, TNIK, TRIB1, USP17L2, YWHAE, ZDHHC9, ZFP36, ZFP36L1, ZFP36L2

Gene list: MAPK cascade
An intracellular protein kinase cascade containing at least a MAPK, a MAPKK and a MAP3K. The cascade can also contain two additional tiers: the upstream MAP4K and the downstream MAP Kinase-activated kinase (MAPKAPK). The kinases in each tier phosphorylate and activate the kinases in the downstream tier to transmit a signal within a cell. (Gene Ontology, GO_0000165)
Link: http://amigo.geneontology.org/amigo/term/GO:0000165
